Compound: PD227829
Species: Homo sapiens
Database: Probes & Drugs

Targets (4):
- KDM4E (lysine demethylase 4E): biochemical pActivity 4.5
- RORC (RAR related orphan receptor C): biochemical pActivity 6.4
- RAB9A (RAB9A, member RAS oncogene family): biochemical pActivity 6.05
- NPC1 (NPC intracellular cholesterol transporter 1): biochemical pActivity 5.95
